oxoglutarate dehydrogenase complex
Candida parapsilosis CDC317, Gene Ontology annotations

A multi-enzyme complex that catalyzes the oxidative decarboxylation of alpha-ketoglutarate (also known as 2-oxoglutarate) to form succinyl-CoA. The complex comprises multiple copies of three enzymes referred to as E1, E2 and E3: oxoglutarate dehydrogenase (lipoamide) (E1), dihydrolipoamide S-succinyltransferase (E2) and dihydrolipoamide dehydrogenase (E3). Additional proteins may also be present.

Identifier: GO:0045252
Synonyms: alpha-ketoglutarate dehydrogenase complex; dihydrolipoamide S-succinyltransferase complex; KGDHC
Parent terms: is a tricarboxylic acid cycle heteromeric enzyme complex; is a alpha-ketoacid dehydrogenase complex; is a transferase complex
Aspect: cellular component
Evidence codes: IEA electronic annotation

Genes annotated directly (1):
- KGD2 (alpha-ketoglutarate dehydrogenase): part of, IEA
